# corazonin receptor activity

Organism: Drosophila melanogaster
Source: Gene Ontology annotations
Aspect: molecular function
Evidence codes: IBA biological aspect of ancestor; IDA direct assay; IPI physical interaction

Combining with the neuropeptide corazonin to initiate a change in cell activity.

Genes annotated directly (2):
- CG13579 (uncharacterized protein): enables, IBA
- CrzR (Corazonin receptor): enables, IDA PMID:12177421; IPI with Crz PMID:14555656; IBA

Identifier: GO:0035237
Parent terms: is a neuropeptide receptor activity
